Organism: Homo sapiens
Source: Enrichr library Rummagene transcription factors
Set type: gene sets mined from supplementary tables of open-access papers
Resource: https://rummagene.com/

Genes (239):
PRMT7, SET, SART1, CDK11B, GOPC, SNRPC, SRSF4, PARP4, ABL1, IGHMBP2, CWC15, EXOSC3, SMAD1, MEN1, RNGTT, ELP1, RBM6, ACHE, CEP135, SEPTIN9, ADARB1, JMY, SOX2, ARID1B, SLC7A6,
KHDRBS1, RAD9A, EML4, TOP3A, ZBTB17, DNMT1, KMT2A, SLC11A2, SMC1A, CEP72, FOXL2, RASA1, GTF2H4, PPARG, ASF1A, PKMYT1, DHX16, SKP2, TLR6, KIF2C, POLA1, SRSF1, WDR4, H1-2, DUSP10,
SMN1, RPS27L, EXOSC2, UPF3A, TAF10, FIS1, KIFC1, OGG1, NPM1, MPHOSPH6, BAX, DDB1, SYNCRIP, POLA2, TERF2, SORBS1, PPAN, HNRNPH3, RPS6, SIPA1, ADAM17, PTEN, AMFR, DMAP1, CDCA5,
SF3B2, BLOC1S2, SAFB, CAPG, DNA2, FOS, ACD, HOOK3, ACVR1, USP1, RBM5, JADE2, SF1, EEF1E1, TRA2A, KLHDC3, SDCBP, HFE, SFPQ, DCTN3, ADIPOR1, REPS2, TNIK, NAE1, PXN,
GSPT1, MRPS11, CTCF, WRN, DDX17, GOT1, CHAF1A, NCAPG, KIF22, HNRNPD, CCNA2, SMAD3, ESPL1, GEMIN5, PLAGL1, NONO, DEDD2, MAD2L2, CHEK1, TRIM21, RPL5, ATP23, TAF6L, RING1, BUB1B,
ISG20, HBP1, MAZ, ILF3, STMN1, KIZ, PARP1, EIF2B3, KAT6A, SMARCAL1, QTRT1, LSM7, GMNN, POLE3, PPP6C, RTEL1, MAPK8IP1, ATP5IF1, TTLL3, EHMT1, TIMELESS, SKAP2, DHX38, RBM14, FADS1,
PEX14, SETSIP, MTRF1, CDKN1A, ZW10, INTS10, HCFC1, PCM1, HSPD1, FANCA, INCENP, RASSF1, ANAPC2, POLD3, PCBP2, NT5E, TUBGCP6, INTS5, PHLDA3, KITLG, SMN2, GRB10, AEN, CDC34, MCM3AP,
SF3A2, KNL1, BIRC7, ZWINT, DNM3, CDC42, EIF2AK3, MCM2, TARDBP, CX3CL1, SOCS1, ERI1, BMS1, ADIPOR2, MTA2, TCF3, RANBP9, ALB, CDC7, RPA2, JAG2, SIRT1, CDK11A, ITGA6, VAPB,
SMARCB1, NCAPD3, TENT4A, TLK1, ZNF346, RBM14-RBM4, MBIP, KAT5, EDA2R, KATNA1, TRPV4, FBXO5, PCNT, GEMIN8, SRSF2, HMOX1, SP100, HPGD, ZNRD2, PHIP, DGCR8, CKAP5, HMGN2, RB1, SF3B3,
SETMAR, WASL, AP2S1, TRIM6, LSM2, ORC1, RAD54L, OSGIN2, RPL11, PIM2, CITED2, PPAN-P2RY11, CCND1, ATRIP

Gene set: PMC3189923-pone.0025991.s001.xlsx-CENPT-Unnamed 1 CENPT
Study: PMC3189923
